# MEF2D (myocyte enhancer factor 2D)

Organism: Homo sapiens
Source: ChEA3 tissue library, upper GI
Content: genes co-expressed with the factor in samples of this tissue

Co-expressed genes (300):
RHOB, PGM5, TLN1, COL4A6, TNS1, ANTXR2, ARSB, SORBS1, FKBP5, ZHX3, ADCY5, NIBAN1, SLC1A7, PBXIP1, MBNL1, FLNC, HSPG2, PRUNE2, CSRP1, GSN, ITGA7, ABCC1, GPX3, PKD1, SYNPO2,
PLIN4, MAOA, ARRDC4, TANC1, PLEKHO1, CNN1, OCRL, KLF9, PCDHGA12, ARSA, CACNA1H, MAMDC2, SOD3, SH3D19, CITED2, TMEM252, RP11-958N24.1, CNNM3, FLNA, LAMB2, GALNT15, INMT, CDC42BPB, PALLD, ARHGEF17,
CCDC69, LPP, MYH11, AEBP1, HSPB8, FBXO32, AOX1, UBR4, PDK4, MYOC, MAST2, ITPR1, C3, HRCT1, TLK2, ZBTB16, CBX7, DAAM2, LRIG1, FYCO1, MYZAP, ECPAS, GRB10, MAP3K12, MAN1B1,
FAM114A2, PPP1R12B, ACACB, HSPB7, MMRN2, NCF4, ZC3H12C, PIP5K1C, KANK2, MAN1A1, NCOR2, CALD1, JPH2, TACC1, CDH23, RP11-47G11.2, DCAF4, GAS6, FAM171A2, EHBP1L1, MED13L, RPL24P8, LONRF1, SYDE2, CYBRD1,
TNXB, COL24A1, KCNMA1, PMS2P3, BAX, SMTN, ZNF106, NTN1, MARF1, SAMHD1, TAGLN, SVIL, SCARA5, PDZRN3, EPHA7, PTGS1, RP11-760D2.7, VASP, RP11-41L14.1, LRP1, P2RY14, RPL23AP59, ZNF75D, DAPK1, PODN,
SRRD, VCL, IRAG1, USP19, HIPK3, NRROS, TPM2, NXPH3, SFRP5, SERPINA3, RP11-747I9.1, MFGE8, SPACA1, ITGA5, GVINP1, YTHDF2P1, FAM209A, CNGA3, ADARB1, STAT3, RP11-114M1.3, FAM156B, GPR150, HECA, KMT2D,
PTGIS, GLUL, LTBP1, BTF3P7, TGFBR2, MYO1C, PTPRS, EZH1, IGSF11, TMEM47, PHB1P19, KDM2A, PI4KA, PCDHGC5, ABCA1, ADAMTS15, CDK18, ACTN1, STAB1, RP11-570G20.1, USP44, PDE3A, CASZ1, ATG2A, TMTC1,
IL13RA1, SLCO2B1, CADPS2, AOC3, SLC12A4, RP11-730A19.9, AC013264.1, B3GNT9, OGDH, ZYX, CTD-2015H6.2, ITGA1, ABL1, RBPMS, NKD1, UNC13B, ZNF683, YPEL5P2, IL15RA, ITPKB, SETBP1, IGSF9B, EOGT, GOLGA8Q, SIPA1,
SUN2, F13A1, RNF41, PTPRM, ZBTB47, PYGB, TMED11P, RASA3, RNF213, ARHGAP10, GPR34, GALNT10, HLF, LCN6, RP11-578F21.10, HGFAC, PNPLA6, TNKS2, MAP3K3, AMOTL2, MYLK, RP11-512F24.1, ABCG1, SLC46A3, MAU2,
TDRD3, PRKCA, RP11-320L11.2, TSC2, ARHGEF11, PHC2, SPRYD3, TEAD1, AQP1, C7, SLC71A2, AHNAK, HSPB3, CCDC50, CH507-236L23.2, CH507-338C24.2, RP11-545A16.3, TNS2, TIMP3, CTB-133G6.1, CHRDL1, IL4R, RASGRF2, AGL, JCAD,
ABCA7, ACO2, RP13-36G14.3, RELL1, SPATA20, CLIC4, TLE1, NACC2, ABCC10, TGM2, SPA17P1, PACSIN2, KIAA0513, IGHV3-13, SKI, SEC24A, PCDHGA4, WASH6P, PARVA, NTN4, SAMD4A, ZFAND3, HCST, NRP2, SPEG,
DAPK3, AC094019.4, PPM1M, TESK2, KLHL38, HCRTR1, ADAM3A, HSPA8P14, CPXM2, DENND3, GABRA5, DNM2, SNX33, DUSP3, RP11-1212A22.1, HUWE1, GAS1, SLC26A9, AP000654.5, MSRB3, SCARB2, F8, FHL1, PPP1R12C, GPC4
